# normal protein localization to kinetochore during mitotic metaphase

Organism: Schizosaccharomyces pombe
Source: PomBase single-locus phenotype annotations

A cell phenotype observed in the vegetative growth phase of the life cycle in which the localization of a protein to the kinetochore of a chromosome is normal (i.e. indistinguishable from wild type) during metaphase of mitosis.

Genes whose perturbation gives this phenotype (4):
- dis1 (TOG/XMAP215 microtubule plus end tracking polymerase Dis1): dis1-6A (amino_acid_mutation, Not assayed or wild type, microscopy) PMID:16920624
- mad2 (mitotic spindle checkpoint protein Mad2): mad2delta (deletion, microscopy) PMID:11909965
- mad1 (mitotic spindle checkpoint protein Mad1): mad1delta (deletion, microscopy) PMID:11909965
- klp9 (kinesin-6 family microtubule motor protein Klp9): klp9delta (deletion, microscopy) PMID:28178520

Identifier: FYPO:0006641
Synonyms: normal protein localisation to kinetochore during mitotic metaphase; normal protein localization to kinetochore during metaphase of mitosis
Parent terms: is a normal protein localization to kinetochore during mitosis
